# negative regulation of metaphase/anaphase transition of meiotic cell cycle

Organism: Homo sapiens
Source: Gene Ontology annotations
Aspect: biological process
Evidence codes: IBA biological aspect of ancestor; IEA electronic annotation; ISS sequence or structural similarity

Any process that stops, prevents or reduces the frequency, rate or extent of metaphase/anaphase transition of meiotic cell cycle.

Genes annotated directly (1):
- MOS (MOS proto-oncogene, serine/threonine kinase): involved in, ISS (happens during female meiosis II); IBA; IEA

Further genes annotated to more specific terms (2):
- CHFR (checkpoint with forkhead and ring finger domains)
- TTK (TTK protein kinase)

Identifier: GO:1902103
Synonyms: down regulation of meiotic metaphase/anaphase transition; down regulation of metaphase/anaphase transition of meiotic cell cycle; down-regulation of meiotic metaphase/anaphase transition; down-regulation of metaphase/anaphase transition of meiotic cell cycle; downregulation of meiotic metaphase/anaphase transition; downregulation of metaphase/anaphase transition of meiotic cell cycle
Parent terms: is a negative regulation of meiotic cell cycle phase transition; is a negative regulation of metaphase/anaphase transition of cell cycle; is a regulation of metaphase/anaphase transition of meiotic cell cycle; is a negative regulation of meiotic chromosome separation
Regulates: negatively regulates metaphase/anaphase transition of meiotic cell cycle
Child terms with annotated genes: meiotic spindle checkpoint signaling (2)
